negative regulation of glomerular filtration (GO:0003105)
Homo sapiens, miEAA, GO Annotations indirect mature

microRNAs (37):
hsa-let-7a-5p, hsa-miR-106a-5p, hsa-miR-106b-5p, hsa-miR-1193, hsa-miR-150-5p, hsa-miR-17-5p, hsa-miR-186-3p, hsa-miR-1976, hsa-miR-20a-5p, hsa-miR-20b-5p, hsa-miR-26b-5p, hsa-miR-3153, hsa-miR-33b-3p, hsa-miR-3609, hsa-miR-3659, hsa-miR-378a-5p, hsa-miR-4466, hsa-miR-4706, hsa-miR-4749-5p, hsa-miR-4796-3p, hsa-miR-515-3p, hsa-miR-519d-3p, hsa-miR-519e-3p, hsa-miR-526b-3p, hsa-miR-548ah-5p,
hsa-miR-640, hsa-miR-6733-5p, hsa-miR-6739-5p, hsa-miR-675-5p, hsa-miR-6778-3p, hsa-miR-6790-3p, hsa-miR-6821-3p, hsa-miR-6843-3p, hsa-miR-6848-3p, hsa-miR-744-5p, hsa-miR-877-3p, hsa-miR-93-5p
